Organism: Caenorhabditis elegans
Source: Alliance of Genome Resources disease annotations
Evidence codes: IEA electronic annotation

Associated genes (1):
- dhcr-7 (7-dehydrocholesterol reductase): implicated via orthology, IEA based on LBR (Hsa); IEA based on LBR (Hsa), Lbr (Mmu)

Disease: Pelger-Huet anomaly
A hematopoietic system disease characterized by white blood cells with unusually shaped nuclei that has material basis in heterozygous mutation in LBR on chromosome 1q42.12.
Identifier: DOID:9631
Synonyms: ovoid neutrophil nuclei, developmental delay, epilepsy and skeletal abnormalities; Pelger-Huet nuclear anomaly; Pelger-Huët anomaly; Pelger-Huët nuclear anomaly; PHA; pseudo Pelger-Huet anomaly
Parent terms: is a autosomal dominant disease; is a leukocyte disease
